LINC02047
Homo sapiens, Enrichr library lncHUB lncRNA Co-Expression

Set type: genes whose expression correlates most with the named gene across public RNA-seq samples
Resource: https://amp.pharm.mssm.edu/lnchub/

Genes (100):
ADCY2, ADCYAP1R1, ADGRB3, ALDOC, AMER2, APC2, ASIC1, B3GAT2, CADM2, CASTOR3P, CDH10, CDH20, CSPG5, CTNND2, DAAM2, DCLK2, DENND5A, DIPK1C, EEPD1, ENHO, FAM168A, FAM181B, FEZ1, FMN2, FRMPD3,
FUT9, GALNT13, GAREM2, GPM6A, GPM6B, GPRC5B, GRIA4, GRIK4, HEPACAM, HEPN1, IL17D, IQCK, KCNJ10, KCNN3, KIF1B, KIF21B, KLHL25, KLHL32, KLRC3, LASP1NB, LIX1, LRRTM3, LUZP2, MIR9-1HG, MLC1,
MMD2, MOCS1, MTSS2, NCAM1, NCR2, NDRG2, NKAIN3, NKAIN4, NRXN1, NTRK2, NTSR2, OLIG1, OLIG2, PCDHGA1, PCDHGA10, PCDHGA2, PCDHGA3, PCDHGA8, PCDHGB1, PCDHGB4, PCDHGB5, PCDHGB6, PCDHGB7, PCDHGC5, PCYT1B,
PDZD4, PEA15, PHLPP1, PHYHIPL, PLEKHB1, PPP2R2B, PURG, QKI, RAB41, RASL10A, RFTN2, RND2, SALL2, SCD5, SCHIP1, SEPTIN3, SLC25A53, SNN, SPARCL1, SYT11, THRA, TMOD2, TTYH1, WASF3, ZDHHC22
